Transcription factor: ZNF283 (zinc finger protein 283)
Species: Homo sapiens
Database: ChEA3 tissue library, all tissues
Content: genes co-expressed with the factor in samples of this tissue

Co-expressed genes (300):
ZNF556, ZBTB8A, RPS6KA5, ZBTB8B, ZNF506, ZNF793, FAM221A, TSLIG3C, GEMIN6, NMNAT1, CA5A, RP11-331G2.6, HERC2P8, HERC2P5, GATD1, SLC35E3, TMEM192, C15orf40, METTL2B, PEX26, CMB9-22P13.1, MPV17L, MGC2752, C5AR2, NPFFR1,
CHST12, MCF2L2, L2HGDH, USHBP1, ZNF891, ZNF726, TCF23, ZNF26, ZNF70, TSPAN10, HCAR1, RP11-307A17.2, RP5-1000K24.2, AL354828.2, ZNF713, CCNB3P1, ACBD7, RP11-566K19.12, SLC9A4, BCAS4, ZBTB25, ZNF716, CTD-2521M24.4, OPHN1, RP11-2I17.1,
ZNF554, MORN3, OPA3, C4orf36, AP4S1, PCDHA4, OR7E94P, ZKSCAN3, TRIM73, WDPCP, GABPB2, KPNA5, ZNF445, RASGRP3, IHO1, TMEM266, AGO3, ARMC10, KCNG4, TRIM72, PSPN, CDKL5, SPC25, OPRD1, ORC4,
MPLKIP, AP1M1, ZNF8, MED15P9, ABCC9, ZNF674, RP11-153I24.5, AS3MT, CRPPA, C2orf81, RPLP0P2, SPRYD4, AC074019.2, SAG, CATSPERG, LRRC57, RPP14, ORC6, CMC2, RPAIN, IZUMO2, ZNF383, SPINK9, ZNF527, ZNF431,
OLA1P2, CFAP97D1, DAPK2, RP11-286N22.8, SLC26A8, ZNF665, ZNF382, ZNF774, C2orf92, TBC1D8B, CYSLTR1, TCEANC2, XPNPEP3, EBPL, DISP2, USP8, XKR9, SPIRE2, AC012454.4, SCAND2P, SLC25A16, RP11-339B9.1, RP11-586D19.1, ATP1A4, RP11-270M14.1,
AC111200.2, KCTD19, PKD1L2, ZNF785, NEK5, FTLP10, SLC51A, OLA1P3, AC156455.2, FRMPD1, GTF2IRD2, HAP1, AC110926.4, EFCAB11, NCMAP, HINFP, CRX, FUT2, TMEM213, KB-1980E6.2, ZNF320, ELOCP33, AC010886.2, ZNF791, NDUFV3,
FAM110D, ADGRD2, ZNF843, ZNF850, AC016712.1, YWHAQP5, FUT1, AC004953.1, FTO, PDE4C, CDHR4, MGAT4C, SPECC1L-ADORA2A, BCL2L14, AAMDC, CNR2, WTIP, ABHD1, LYPD5, F2RL3, TRUB2, GPALPP1, CYP27C1, SLC27A5, METTL21A,
AACS, MTND4P30, YIPF4, STMND1, PGBD4, CACNA1D, CLN3, FAM227A, C9orf85, P2RX5-TAX1BP3, AC073065.3, EGFL8, HELB, CHST6, CEACAM22P, SLC19A4P, CTB-134H23.3, PPP5D1P, ZNF90P3, CSPG4P12, INMT, RP11-804M7.1, FBXL20, ZNF273, LRRC36,
SCIMP, RILPL1, BNIP3P37, TSLIG1, AC025335.1, C17orf75, AC129778.2, KLHL33, NOL9, ZNF397, MANSC1, ADAMTSL3, LY6G5C, CNKSR3, INSC, RP11-347C12.3, OR7D2, CRYBB2P1, PAAF1, LRTOMT, CCDC122, HOOK3, DMC1, DDX50P1, UBXN2A,
PSMD10P2, BNIP3P28, KIR3DX1, AC009967.3, PCDHA9, XKR4, FAAP24, RP11-229P13.2, ZNF587, PLIN5, DHODH, ZNF829, PDE12, FLT3LG, IGHVII-30-43, SHOX, TLCD2, TMEM116, LRMDA, PDZD7, ZNF396, DAND5, PDE6A, CTC-281F24.3, AP006285.1,
AP006285.2, RP11-583F2.1, BTBD7P1, SLC36A2, TBXA2R, RP11-15G8.1, VWA5B1, C2CD3, ZNF583, SPACA6, PCDHB13, PCSK7, CTD-2245F17.3, C1orf167, NUGGC, TMPRSS11BNL, ZNF169, ZDHHC24, ZNF788P, RDH13, RSPH3, GOSR1, CFAP74, CTC-543D15.1, PCDHB1,
ZNF347, MRPS17P1, MOGAT3, ASB18, MAPKAPK5, SBF2, BCL2L15, PTGES3L, ORAI2, DYDC1, FAM153CP, CATSPERB, RP11-390M11.1, HNRNPA1P54, GTF2IP7, LHFPL5, TUBD1, GNRHR2, AC019109.1, KIN, MKRN9P, DOCK8-AS1, OR13I1P, TRIM16L, IFT20
